Streptomyces pristinaespiralis: curated Gene Ontology annotations
Source: UniProt-GOA
Evidence codes: ISS sequence or structural similarity

aminodeoxychorismate synthase activity (molecular function, GO:0046820)
- papA (Aminodeoxychorismate synthase): enables, ISS
